# Temsirolimus

Organism: Homo sapiens
Source: DSigDB
Evidence: text mining of abstracts

Genes named with it (25):
- ABCA1 (ATP binding cassette subfamily A member 1): PMID 24333502, 20190562, 24091619, 22228638, 23305097, 24840574
- AURKB (aurora kinase B): PMID 20222854, 22378068, 23620404, 20637355, 20733555, 24833916
- BCL2 (BCL2 apoptosis regulator): PMID 21168343, 22285225, 22085387, 23479136, 23580240, 24619662
- CDT1 (chromatin licensing and DNA replication factor 1): PMID 24659021, 24659021, 22633931, 22633931, 21395357
- COG3 (component of oligomeric golgi complex 3): PMID 24047116, 22223528, 20658715, 24840574, 21351275, 21890452
- DDR2 (discoidin domain receptor tyrosine kinase 2): PMID 23692504, 21122471, 22327313, 21573959, 22515521
- EGFR (epidermal growth factor receptor): PMID 21421338, 22952422, 24470557, 21510831, 23966794, 24661286
- EIF4EBP1 (eukaryotic translation initiation factor 4E binding protein 1): PMID 21690471, 21358348, 23762622, 24243565, 23349989, 23406776
- FLT1 (fms related receptor tyrosine kinase 1): PMID 24297950, 23797151, 22237457, 20711245, 23956145, 22146132
- HRAS (HRas proto-oncogene, GTPase): PMID 23514584, 24927217, 24493623, 21890452, 23674493, 23384718
- IFNA1 (interferon alpha 1): PMID 21798883, 21586889, 22472176, 23994795, 23371277, 23434567
- IFNA17 (interferon alpha 17): PMID 20461090, 21417551, 19804430, 20164669, 20209445, 20418203
- IL2 (interleukin 2): PMID 21812958, 19937556, 23371277, 20851384, 20721275, 21346036
- KDR (kinase insert domain receptor): PMID 24297950, 20418203, 21944739, 23401018, 23507600, 23956145
- MTOR (mechanistic target of rapamycin kinase): PMID 21243393, 20595449, 20458015, 20856791, 20222854, 21287536
- PAX3 (paired box 3): PMID 23533410, 20508912, 23479136, 22383759, 20563661, 22039466
- PIK3CD (phosphatidylinositol-4,5-bisphosphate 3-kinase catalytic subunit delta): PMID 23672928, 22705003, 24708766, 24927217, 22245973, 21351275
- PPARG (peroxisome proliferator activated receptor gamma): PMID 20828385, 23797151, 21944739, 22322364, 23773100, 22716494
- PTEN (phosphatase and tensin homolog): PMID 23672928, 22562250, 21301319, 23938374, 23714559, 22722792
- PTK2B (protein tyrosine kinase 2 beta): PMID 23267124, 23054937, 23564811, 23580240, 23675882
- RPS6KB1 (ribosomal protein S6 kinase B1): PMID 21358348, 23762622, 23349989, 22408430, 23384718
- TSC1 (TSC complex subunit 1): PMID 24047116, 23714559, 23714559, 24333502, 21788564, 22532600
- VEGFA (vascular endothelial growth factor A): PMID 20595449, 22843928, 21188103, 24239472, 21464023, 20209445
- VHL (von Hippel-Lindau tumor suppressor): PMID 22551566, 22481981, 22322364, 20368728, 20586712, 21268291
- XRCC1 (X-ray repair cross complementing 1): PMID 23977448, 24024788, 24313573, 21827395, 20164673, 23874112
